Gene set: notch1
Organism: Homo sapiens
Source: Harmonizome dataset GeneRIF Biological Term Annotations
Set type: biological term
Association: gene-biological term associations from literature-supported statements describing functions of genes
Measurement: association by literature curation
notch 1. This gene encodes a member of the Notch family. Members of this Type 1 transmembrane protein family share structural characteristics including an extracellular domain consisting of multiple epidermal growth factor-like (EGF) repeats, and an intracellular domain consisting of multiple, different domain types. Notch family members play a role in a variety of developmental processes by controlling cell fate decisions. The Notch signaling network is an evolutionarily conserved intercellular signaling pathway which regulates interactions between physically adjacent cells. In Drosophilia, notch interaction with its cell-bound ligands (delta, serrate) establishes an intercellular signaling pathway that plays a key role in development. Homologues of the notch-ligands have also been identified in human, but precise interactions between these ligands and the human notch homologues remain to be determined. This protein is cleaved in the trans-Golgi network, and presented on the cell surface as a heterodimer. This protein functions as a receptor for membrane bound ligands, and may play multiple roles during development. [provided by RefSeq, Jul 2008] (NCBI Entrez Gene Database, 4851)

Genes (177):
ABCC1 ADAM10 ADAM17 AGT AKT1 APBB1 APP ASCL1 AURKA BACE1 BCL2 BIRC3 BMP2 BSG CASP3 CASP9 CCL2 CCN3 CCN4 CCNC CCND1 CCNE1 CCR5 CCR7 CCR9
CD24 CD44 CD80 CD86 CDC42BPA CDH1 CDK2 CDKN1A CDKN1B CDKN1C CEBPA CHUK COL1A1 COL1A2 CREM CSNK2A1 CTNNB1 DAB1 DDR1 DLL1 DLL4 DNMT3A EFNB2 EGF EGFR
EIF6 ENO1 EP300 EPHB2 ERBB2 ESR1 ESR2 ETV4 ETV6 EZH2 F2R FABP7 FBXW7 FGF2 FLT3 FLT4 FOXA2 FOXL2 GATA1 GATA3 GLI1 GZMB HES1 HIF1A ICMT
ID1 IGF1R IL17A IL7R ITGA5 ITGAL ITGB1 JAG1 JAG2 JAK1 JUN KAT5 KCNA3 KLF4 KLF5 KMT2A KRAS LEF1 MAML1 MAPK1 MAPK3 MDM2 MIR10B MIR125B1 MIR139
MIR143 MIR200B MIR34A MIR449A MIR451A MKI67 MMP14 MMP2 MMP9 MSI1 MSX2 MTOR MYC NAMPT NCOA2 NFKB1 NOTCH1 NOTCH2 NOTCH3 NOTCH4 NRG1 NUMB OVOL2 PAK1 PHF6
PIK3CA PIN1 PLAU POU5F1 PSEN1 PSENEN PTEN PTGS2 PTPA RASGRP1 RBPJ RECK RELA RELN RHOC RHOU RND3 ROCK1 ROCK2 RRAS RUNX1 RUNX2 RUNX3 SF3B1 SGK1
SHH SKP2 SNAI1 SNCA SOX1 SOX9 SP3 SPIB SPP1 STAT3 SUZ12 TBK1 TCF3 TERT TFCP2 TLR4 TNF TNFRSF10B TP53 TP63 TUBB2A VEGFA WNT2 WWP1 YY1
ZBTB7A ZMIZ1
